mitochondrial myopathy
Homo sapiens, DISEASES (Jensen lab), knowledge channel; confidence from 1 to 5

A myopathy that is characterized by mitochondrial dysfunction.

Identifier: DOID:699
Synonyms: Luft's disease; Luft disease; megaconial myopathies; Megaconial Myopathy; Mitochondrial Myopathies; Pleoconial Myopathies
Parent terms: is a myopathy; is a Mitochondrial Cytopathy
Child terms with annotated genes: NARP syndrome (1); chronic progressive external ophthalmoplegia (18); mitochondrial encephalomyopathy (17); Mitochondrial DNA Depletion Syndrome, Hepatocerebral Form, Autosomal Recessive (1)

Genes annotated directly: confidence 5, MedlinePlus | confidence 4, UniProtKB-KW (10):
RNASEH1, TWNK, POLG2, DNA2, POLG, RRM2B, SLC25A4, MT-ND1, MT-ND5, TK2

Genes annotated directly: confidence 4, UniProtKB-KW (7):
DGUOK, MGME1, MT-ND4, MT-ND6, RRM1, TOP3A, TYMP

Genes annotated directly: confidence 5, MedlinePlus (13):
MT-TI, MT-TL1, MT-TF, MT-TV, AFG3L2, MT-TH, SPG7, MT-TK, MT-TP, OPA1, MT-TS2, MT-TS1, MT-TT

Further genes annotated to more specific terms (3):
- FBXL4 (F-box and leucine rich repeat protein 4)
- MT-ATP6 (mitochondrially encoded ATP synthase 6)
- SUCLA2 (succinate-CoA ligase ADP-forming subunit beta)
